# LymphaticEndothelialCells_Norrmen09_65genes

Organism: Homo sapiens
Source: GeneSigDB
Tissue: Lymphatic Endothelial Cells
Study organism: Human
Platform: affy_U133A
Source paper: PMID 19965622, TableS2b1

Table S2. Classification of genes differentially expressed in intestinal LECs (iLECs) versus dermal LECs (dLECs); Genes downregulated in iLECs

Genes (55):
- UBE2E3 (ubiquitin conjugating enzyme E2 E3)
- SEC24D (SEC24 homolog D, COPII component)
- MAP1S (microtubule associated protein 1S)
- IDS (iduronate 2-sulfatase)
- GCC2 (GRIP and coiled-coil domain containing 2)
- MBIP (MAP3K12 binding inhibitory protein 1)
- REST (RE1 silencing transcription factor)
- FKBP1A (FKBP prolyl isomerase 1A)
- ACAP2 (ArfGAP with coiled-coil, ankyrin repeat and PH domains 2)
- PUM2 (pumilio RNA binding family member 2)
- SNAP23 (synaptosome associated protein 23)
- LYPLA1 (lysophospholipase 1)
- RAB7A (RAB7A, member RAS oncogene family)
- RHOBTB1 (Rho related BTB domain containing 1)
- CDH5 (cadherin 5)
- WWTR1 (WW domain containing transcription regulator 1)
- PKN2 (protein kinase N2)
- SOS2 (SOS Ras/Rho guanine nucleotide exchange factor 2)
- MEF2A (myocyte enhancer factor 2A)
- SHC1 (SHC adaptor protein 1)
- CCNG2 (cyclin G2)
- NID1 (nidogen 1)
- PRKD3 (protein kinase D3)
- SEPTIN10 (septin 10)
- QKI (QKI, KH domain containing RNA binding)
- SP2 (Sp2 transcription factor)
- CD164 (CD164 molecule)
- ASAP2 (ArfGAP with SH3 domain, ankyrin repeat and PH domain 2)
- APBB2 (amyloid beta precursor protein binding family B member 2)
- SCARB2 (scavenger receptor class B member 2)
- PPP1R2 (protein phosphatase 1 regulatory inhibitor subunit 2)
- SCP2 (sterol carrier protein 2)
- STAU1 (staufen double-stranded RNA binding protein 1)
- HLA-C (major histocompatibility complex, class I, C)
- RAD21 (RAD21 cohesin complex component)
- PECAM1 (platelet and endothelial cell adhesion molecule 1)
- TANK (TRAF family member associated NFKB activator)
- GNS (glucosamine (N-acetyl)-6-sulfatase)
- PLD1 (phospholipase D1)
- SMAD4 (SMAD family member 4)
- SMC3 (structural maintenance of chromosomes 3)
- CALD1 (caldesmon 1)
- TIA1 (TIA1 cytotoxic granule associated RNA binding protein)
- CEP57 (centrosomal protein 57)
- PPM1B (protein phosphatase, Mg2+/Mn2+ dependent 1B)
- STXBP3 (syntaxin binding protein 3)
- ZMYND11 (zinc finger MYND-type containing 11)
- DARS1 (aspartyl-tRNA synthetase 1)
- RANBP9 (RAN binding protein 9)
- NDFIP1 (Nedd4 family interacting protein 1)
- SYDE1 (synapse defective Rho GTPase activating protein 1)
- SOX4 (SRY-box transcription factor 4)
- APOD (apolipoprotein D)
- RHEB (Ras homolog, mTORC1 binding)
- YES1 (YES proto-oncogene 1, Src family tyrosine kinase)
